# mitochondrial ribosome

Organism: Caenorhabditis elegans
Source: Gene Ontology annotations
Aspect: cellular component
Evidence codes: IBA biological aspect of ancestor; IEA electronic annotation; ISS sequence or structural similarity

A ribosome found in the mitochondrion of a eukaryotic cell; contains a characteristic set of proteins distinct from those of cytosolic ribosomes.

Genes annotated directly (6):
- mrpl-48 (Small ribosomal subunit protein uS10 domain-containing protein): is active in, IBA | located in, IEA
- C24D10.6 (CHCH domain-containing protein): located in, IEA
- mrpl-20 (Mitochondrial Ribosomal Protein, Large): is active in, IBA
- dap-3 (Small ribosomal subunit protein mS29): located in, IEA
- mrpl-47 (Large ribosomal subunit protein uL29m): located in, IEA
- mrpl-51 (Large ribosomal subunit protein mL51): located in, ISS PMID:11402041

Further genes annotated to more specific terms (60):
mrps-35, mrpl-23, mrpl-30, mrps-26, mrpl-28, mrpl-19, mrps-17, mrps-5, mrps-10, mrps-11, mrps-18B, mrpl-41, mrpl-11, mrpl-9, mrpl-34, mrpl-50, mrps-28, metl-17, mrpl-22, mrpl-16, mrps-12, mrps-23, mrps-25, mrps-22, mrps-24,
mrps-16, mrps-6, mrpl-38, mrps-30, mrpl-1, mrpl-54, mrpl-53, mrpl-2, mrps-2, mrpl-18, mrpl-36, mrpl-49, mrps-7, mrps-21, mrps-18C, mrpl-13, mrps-34, mrpl-15, mrpl-46, mrpl-21, mrpl-55, mrpl-4, mrpl-10, mrps-18A, mrps-18.C,
mrps-31, mrps-15, mrps-14, mrpl-12, mrpl-40, mrps-9, mrpl-44, mrpl-32, mrpl-17, Y95D11A.1

Identifier: GO:0005761
Parent terms: is a organellar ribosome; part of mitochondrial matrix
Child terms with annotated genes: mitochondrial large ribosomal subunit (36); mitochondrial small ribosomal subunit (27)
